# MARK1

Organism: Homo sapiens
Source: miEAA, miRTarBase mature

microRNAs (3):
hsa-miR-1283, hsa-miR-3616-5p, hsa-miR-573
